Organism: Homo sapiens
Source: miEAA, TransmiR Transcription factors precursor

microRNAs (86):
- hsa-let-7a-3
- hsa-let-7b
- hsa-let-7i
- hsa-mir-10395
- hsa-mir-10396a
- hsa-mir-10400
- hsa-mir-106b
- hsa-mir-1180
- hsa-mir-12126
- hsa-mir-12136
- hsa-mir-1244-1
- hsa-mir-1278
- hsa-mir-1302-10
- hsa-mir-1302-2
- hsa-mir-146b
- hsa-mir-1914
- hsa-mir-21
- hsa-mir-2467
- hsa-mir-25
- hsa-mir-3085
- hsa-mir-30b
- hsa-mir-30d
- hsa-mir-3124
- hsa-mir-3150a
- hsa-mir-3175
- hsa-mir-3198-2
- hsa-mir-3202-1
- hsa-mir-320a
- hsa-mir-324
- hsa-mir-3619
- hsa-mir-3648-2
- hsa-mir-3662
- hsa-mir-3675
- hsa-mir-3686
- hsa-mir-3909
- hsa-mir-3917
- hsa-mir-3928
- hsa-mir-3940
- hsa-mir-4434
- hsa-mir-4440
- hsa-mir-4441
- hsa-mir-4482
- hsa-mir-4485
- hsa-mir-4508
- hsa-mir-4522
- hsa-mir-4685
- hsa-mir-4720
- hsa-mir-4723
- hsa-mir-4727
- hsa-mir-4744
- hsa-mir-4745
- hsa-mir-4750
- hsa-mir-4763
- hsa-mir-4775
- hsa-mir-5004
- hsa-mir-5087
- hsa-mir-5187
- hsa-mir-548e
- hsa-mir-564
- hsa-mir-5708
- hsa-mir-6077
- hsa-mir-6125
- hsa-mir-632
- hsa-mir-636
- hsa-mir-647
- hsa-mir-6501
- hsa-mir-6515
- hsa-mir-6516
- hsa-mir-6752
- hsa-mir-6759
- hsa-mir-6766
- hsa-mir-6785
- hsa-mir-6796
- hsa-mir-6800
- hsa-mir-6802
- hsa-mir-6803
- hsa-mir-6804
- hsa-mir-6831
- hsa-mir-6847
- hsa-mir-6848
- hsa-mir-6854
- hsa-mir-6859-1
- hsa-mir-6859-3
- hsa-mir-6884
- hsa-mir-93
- hsa-mir-943

microRNA set: ICE1
